# primary ciliary dyskinesia 22

Organism: Danio rerio
Source: Alliance of Genome Resources disease annotations
Evidence codes: IEA electronic annotation

A primary ciliary dyskinesia that is characterized by autosomal recessive inheritance with outer and inner dynein arm defect, recurrent respiratory infections, persistent rhinosinusitis, otitis media, chronic cough, variable presence of situs abnormalities, and has material basis in homozygous or compound heterozygous mutation in the ZMYND10 gene on chromosome 3p21.

Associated genes (1):
- zmynd10 (zinc finger, MYND-type containing 10): implicated via orthology, IEA based on ZMYND10 (Hsa), Zmynd10 (Mmu)

Identifier: DOID:0110597
Synonyms: CILD22; primary ciliary dyskinesia 22, with or without situs inversus; ZMYND10-RELATED CONDITION
Parent terms: is a primary ciliary dyskinesia
